Curated Gene Ontology annotations of one organism
Evidence codes: ISS sequence or structural similarity

host cell Golgi membrane (cellular component, GO:0044178)
- Q8JV21 (Genome polyprotein): located in, ISS

host cell cytoplasm (cellular component, GO:0030430)
- Q8JV21: located in, ISS

host cell cytoplasmic vesicle membrane (cellular component, GO:0044162)
- Q8JV21: located in, ISS

host cell endoplasmic reticulum membrane (cellular component, GO:0044167)
- Q8JV21: located in, ISS

ribonucleoside triphosphate phosphatase activity (molecular function, GO:0017111)
- Q8JV21: enables, ISS

Organism: parechovirus B1
